Organism: Mus musculus
Source: singleCellBase
Tissue: Kidney

Markers, PMID 33420268 (1):
Slco4c

Cell type: Ureteric bud tip cells, Kidney
Papers: Single cell RNA sequencing uncovers cellular developmental sequences and novel potential intercellular communications in embryonic kidney
